# histamine catabolic process

Organism: Canis lupus familiaris
Source: Gene Ontology annotations
Aspect: biological process
Evidence codes: IEA electronic annotation

The chemical reactions and pathways resulting in the breakdown of histamine, a physiologically active amine, found in plant and animal tissue and released from mast cells as part of an allergic reaction in humans.

Genes annotated directly (1):
- HNMT (histamine N-methyltransferase): involved in, IEA

Identifier: GO:0001695
Synonyms: histamine breakdown; histamine catabolism; histamine degradation
Parent terms: is a histamine metabolic process; is a biogenic amine catabolic process; is a imidazole-containing compound catabolic process
